peripheral nervous system neuron development
Macaca mulatta, Gene Ontology annotations

The process whose specific outcome is the progression of a neuron whose cell body is located in the peripheral nervous system, from initial commitment of the cell to a neuronal fate, to the fully functional differentiated neuron.

Identifier: GO:0048935
Parent terms: is a neuron development; part of peripheral nervous system neuron differentiation
Child terms with annotated genes: peripheral nervous system neuron axonogenesis (1)
Aspect: biological process
Evidence codes: IEA electronic annotation

Genes annotated directly (2):
- NTRK2 (neurotrophic receptor tyrosine kinase 2): involved in, IEA
- POU4F1 (POU class 4 homeobox 1): involved in, IEA

Further genes annotated to more specific terms (1):
ISL1
